2010109I03Rik
Mus musculus, miEAA, miRTarBase mature

microRNAs (9):
- mmu-miR-3085-3p
- mmu-miR-129-2-3p
- mmu-miR-5133
- mmu-miR-3470a
- mmu-miR-28b
- mmu-miR-3064-5p
- mmu-miR-28c
- mmu-miR-129-1-3p
- mmu-miR-717
